Organism: Drosophila melanogaster
Source: FlyEnrichr library GO Biological Process GeneRIF
Set type: genes linked to the term through PubMed papers that mention both

Genes (19):
- jar (jaguar)
- RhoGEF2 (Rho guanine nucleotide exchange factor 2)
- ed (echinoid)
- Rel (Relish)
- cno (canoe)
- Magi (magi)
- pyd (polychaetoid)
- Patj (patj)
- Pvf3 (PDGF- and VEGF-related factor 3)
- ena (enabled)
- Pvf1 (PDGF- and VEGF-related factor 1)
- dia (diaphanous)
- EcR (Ecdysone receptor)
- Rap1 (Rap1 GTPase)
- CYLD (Cylindromatosis)
- baz (bazooka)
- Pvr (PDGF- and VEGF-receptor related)
- Tl (Toll)
- step (steppke)

Gene set: zonula adherens assembly (GO:0045186)
